Hypersensitivity vasculitis
Homo sapiens, Enrichr library Rare Diseases AutoRIF ARCHS4 Predictions

Set type: genes associated with a disease
Resource: https://amp.pharm.mssm.edu/geneshot/

Genes (200):
ABCD1 ACSL1 ADAM8 ADGRE5 ALOX5 AMPD3 ANXA11 AOAH AP5B1 APOBR AQP9 ARAP1 ARHGAP27 ARHGAP30 ARHGAP4 ARHGEF2 ARRB2 ARSA BCL3 C1QA C1QC C3AR1 C5AR1 CCR1 CCR5
CD14 CD163 CD4 CD68 CEBPB CEBPD CHMP4B CHST15 CREG1 CSF1R CSK CTDSP1 CTSD CTSH CTSS CTSZ CXCL16 CYBA CYTH1 CYTH4 DHX58 EFHD2 EHBP1L1 EHD1 ELF4
ELL EMILIN2 EML3 FBRS FCGRT FERMT3 FGR FLVCR2 FMNL1 FOSL2 FURIN GAA GAK GBP2 GMIP GNAI2 GPR84 GPSM3 GRAMD1A GRINA GRK2 GRN HCK HCLS1 HELZ2
HK3 HLA-A HLA-B HLA-E ICAM1 IFI30 IFNGR2 IL10RA IL13RA1 IL17RA IL4R IL6R IRF5 ISY1-RAB43 ITGAM ITGAX KCNQ1 LAMP1 LAPTM5 LGALS9 LILRA6 LILRB2 LILRB3 LILRB4 LITAF
LRP10 LRRC25 LSP1 LYN MAN2B1 MAP2K3 MAP3K11 MAPKAPK2 METRNL MGAT1 MOB3C MVP MYD88 MYO9B NADK NCF1 NCF1B NCF1C NCF2 NCF4 NFKB2 NINJ1 NOD2 NPL NUCB1
OGFR OSCAR PARP10 PFKFB3 PIK3AP1 PIK3R5 PILRA PIM3 PLAUR PLCB2 PLEKHM2 PLEKHO2 PNPLA6 PPM1M PPP1R18 PRKCD PSAP PTPN6 RAB5C RAPGEF1 RELB RHOG RIN3 RNF19B RPS6KA1
RXRA SBNO2 SECTM1 SH3BP1 SHKBP1 SIGLEC1 SIGLEC9 SIRPA SLC15A3 SLC43A2 SLC66A2 SMAP2 SPI1 SQOR STAT6 STK40 STX11 STXBP2 SUN2 TAP1 TBC1D2B TBXAS1 TCIRG1 TGFB1 THEMIS2
TICAM1 TLR2 TLR8 TMBIM1 TMEM127 TNFAIP2 TNFRSF14 TNFRSF1A TNFRSF1B TNFSF13 TNIP1 TOM1 TPP1 TRIM25 TYK2 TYMP TYROBP UNC93B1 USF2 VASP VSIR WAS WDR81 ZC3H12A ZYX
